Disease: plasma cell leukemia
Species: Mus musculus
Database: Alliance of Genome Resources disease annotations
Description: A plasma cell neoplasm that is characterized by the presence of a circulating clonal plasma cell count that exceeds 2x10^9/L or is 20% of the leukocyte differential count.
Identifier: DOID:9513
Synonyms: plasma cell leukaemia; plasma cell leukemias; plasmacytic leukaemia; plasmacytic leukemia; plasmacytic leukemias
Parent terms: is a multiple myeloma
Evidence codes: IEA electronic annotation

Associated genes (2):
- Tert (telomerase reverse transcriptase): marker via orthology, IEA based on TERT (Hsa)
- Cd40 (CD40 antigen): implicated via orthology, IEA based on CD40 (Hsa)
